Organism: Homo sapiens
Source: Probes & Drugs

Targets (18):
- BLM (BLM RecQ like helicase): biochemical pActivity 7.8
- CCNA1 (cyclin A1): biochemical pActivity 4.46
- CCNA2 (cyclin A2): biochemical pActivity 4.46
- CCNB1 (cyclin B1): biochemical pActivity 4.62
- CDK1 (cyclin dependent kinase 1): biochemical pActivity 4.62
- CDK2 (cyclin dependent kinase 2): biochemical pActivity 4.46
- CYP1A2 (cytochrome P450 family 1 subfamily A member 2): biochemical pActivity 6.0
- CYP2C19 (cytochrome P450 family 2 subfamily C member 19): biochemical pActivity 5.2
- CYP2C9 (cytochrome P450 family 2 subfamily C member 9): biochemical pActivity 4.4
- CYP2D6 (cytochrome P450 family 2 subfamily D member 6 (gene/pseudogene)): biochemical pActivity 6.3
- CYP3A4 (cytochrome P450 family 3 subfamily A member 4): biochemical pActivity 5.1
- DYRK1A (dual specificity tyrosine phosphorylation regulated kinase 1A): biochemical pActivity 5.3
- LMNA (lamin A/C): biochemical pActivity 4.7
- MGMT (O-6-methylguanine-DNA methyltransferase): inhibitor; covalent; biochemical pActivity 6.49; cellular pActivity 7.0
- NFKB1 (nuclear factor kappa B subunit 1): biochemical pActivity 5.25
- PIN1 (peptidylprolyl cis/trans isomerase, NIMA-interacting 1): biochemical pActivity 7.04
- PMP22 (peripheral myelin protein 22): biochemical pActivity 4.37
- TSHR (thyroid stimulating hormone receptor): biochemical pActivity 5.3

Compound: O6-Benzylguanine
